Hematopoietic Multipotent Progenitor cell - Bone Marrow
Homo sapiens, Enrichr library HuBMAP ASCTplusB augmented 2022

Set type: marker genes of a cell type
Resource: https://hubmapconsortium.github.io/ccf-asct-reporter/

Genes (103):
- ADGRE1 (adhesion G protein-coupled receptor E1)
- ADGRG5 (adhesion G protein-coupled receptor G5)
- AIF1 (allograft inflammatory factor 1)
- ANKRD10 (ankyrin repeat domain 10)
- ARHGDIB (Rho GDP dissociation inhibitor beta)
- ATP8B4 (ATPase phospholipid transporting 8B4 (putative))
- BCL11A (BCL11 transcription factor A)
- C16orf54 (chromosome 16 open reading frame 54)
- CASP2 (caspase 2)
- CCNA1 (cyclin A1)
- CD244 (CD244 molecule)
- CD34 (CD34 molecule)
- CD52 (CD52 molecule)
- CD69 (CD69 molecule)
- CD74 (CD74 molecule)
- CLDN10 (claudin 10)
- CLEC12A (C-type lectin domain family 12 member A)
- CRHBP (corticotropin releasing hormone binding protein)
- CRYGD (crystallin gamma D)
- CSF3R (colony stimulating factor 3 receptor)
- CTD-2207O23.3
- CXCR4 (C-X-C motif chemokine receptor 4)
- CYTL1 (cytokine like 1)
- DENND1C (DENN domain containing 1C)
- DYTN (dystrotelin)
- ERG (ETS transcription factor ERG)
- F13A1 (coagulation factor XIII A chain)
- FAM30B (family with sequence similarity 30 member B)
- FAM30C (family with sequence similarity 30 member C)
- FGD5 (FYVE, RhoGEF and PH domain containing 5)
- FLT3 (fms related receptor tyrosine kinase 3)
- FUT7 (fucosyltransferase 7)
- GFI1 (growth factor independent 1 transcriptional repressor)
- GMFG (glia maturation factor gamma)
- GPR174 (G protein-coupled receptor 174)
- GUCY1A1 (guanylate cyclase 1 soluble subunit alpha 1)
- H3-3B (H3.3 histone B)
- HAL (histidine ammonia-lyase)
- HEMGN (hemogen)
- HLA-DPA1 (major histocompatibility complex, class II, DP alpha 1)
- HLA-DPB1 (major histocompatibility complex, class II, DP beta 1)
- HLA-DRA (major histocompatibility complex, class II, DR alpha)
- HLA-DRB1 (major histocompatibility complex, class II, DR beta 1)
- HNRNPH1 (heterogeneous nuclear ribonucleoprotein H1)
- HOPX (HOP homeobox)
- HSF5 (heat shock transcription factor 5)
- IRF8 (interferon regulatory factor 8)
- ITM2A (integral membrane protein 2A)
- LCP1 (lymphocyte cytosolic protein 1)
- LRRC70 (leucine rich repeat containing 70)
- LRRC75A (leucine rich repeat containing 75A)
- LST1 (leukocyte specific transcript 1)
- LY86 (lymphocyte antigen 86)
- MMRN1 (multimerin 1)
- MPO (myeloperoxidase)
- MYCN (MYCN proto-oncogene, bHLH transcription factor)
- MYO1G (myosin IG)
- NKG7 (natural killer cell granule protein 7)
- NLRP3 (NLR family pyrin domain containing 3)
- NOG (noggin)
- PAN3 (poly(A) specific ribonuclease subunit PAN3)
- PARVG (parvin gamma)
- PIK3R5 (phosphoinositide-3-kinase regulatory subunit 5)
- PIK3R6 (phosphoinositide-3-kinase regulatory subunit 6)
- PRAM1 (PML-RARA regulated adaptor molecule 1)
- PROM1 (prominin 1)
- PRSS2 (serine protease 2)
- PRSS57 (serine protease 57)
- RAB44 (RAB44, member RAS oncogene family)
- RASGRP2 (RAS guanyl releasing protein 2)
- RGS17P1 (regulator of G protein signaling 17 pseudogene 1)
- RNASE2 (ribonuclease A family member 2)
- RPL18A (ribosomal protein L18a)
- RPL3 (ribosomal protein L3)
- RPL31 (ribosomal protein L31)
- RPL7 (ribosomal protein L7)
- RPS14 (ribosomal protein S14)
- RPS18 (ribosomal protein S18)
- RPS3A (ribosomal protein S3A)
- RPS6 (ribosomal protein S6)
- S100Z (S100 calcium binding protein Z)
- SASH3 (SAM and SH3 domain containing 3)
- SELL (selectin L)
- SERPINB1 (serpin family B member 1)
- SET (SET nuclear proto-oncogene)
- SMIM24 (small integral membrane protein 24)
- SORL1 (sortilin related receptor 1)
- SOX4 (SRY-box transcription factor 4)
- SPI1 (Spi-1 proto-oncogene)
- SPINK2 (serine peptidase inhibitor Kazal type 2)
- SPNS3 (SPNS lysolipid transporter 3, sphingosine-1-phosphate (putative))
- SRSF6 (serine and arginine rich splicing factor 6)
- SVOPL (SVOP like)
- SYK (spleen associated tyrosine kinase)
- TESPA1 (thymocyte expressed, positive selection associated 1)
- TMIGD2 (transmembrane and immunoglobulin domain containing 2)
- TRBC2 (T cell receptor beta constant 2)
- TRIM71 (tripartite motif containing 71)
- TTC24 (tetratricopeptide repeat domain 24)
- USP43 (ubiquitin specific peptidase 43)
- VAMP8 (vesicle associated membrane protein 8)
- WDFY4 (WDFY family member 4)
- WDR49 (WD repeat domain 49)
